Relations of Homo sapiens RPL7L1 in curated interaction databases, through Pathway Commons

RPL7L1 interacts with ABT1 (BioGRID) [PMID 33961781]; ADARB1 (BioGRID) [PMID 33961781]; ANLN (BioGRID) [PMID 31586073]; ARRB1 (IntAct/BioGRID) [PMID 17353931]; ARRB2 (IntAct/BioGRID) [PMID 17353931]; AURKAIP1 (IntAct/BioGRID) [PMID 29568061]; AXL (IntAct/BioGRID) [PMID 35384245]; BAZ1B (BioGRID) [PMID 24981860]; BIRC3 (BioGRID) [PMID 30948266]; BOP1 (BioGRID) [PMID 25825154, 33961781]; BRD3 (BioGRID) [PMID 30554943]; BRD4 (BioGRID) [PMID 30554943]; BRD7 (BioGRID) [PMID 30940648]; CAND1 (IntAct/BioGRID) [PMID 21145461]; CCDC137 (BioGRID) [PMID 33961781]; CCDC140 (BioGRID) [PMID 33961781]; CCNDBP1 (IntAct/BioGRID) [PMID 32296183]; CCNF (BioGRID) [PMID 36114006]; CFTR (IntAct) [PMID 36012204]; CGAS (BioGRID) [PMID 30471916]; CHCHD1 (BioGRID) [PMID 32877691]; CHMP4C (BioGRID) [PMID 31586073]; CIT (BioGRID) [PMID 31586073]; CNBP (IntAct/BioGRID) [PMID 28514442]; CSNK2A1 (BioGRID) [PMID 35271311].
RPL7L1 interacts with CSNK2A2 (BioGRID) [PMID 35271311]; CUL1 (IntAct/BioGRID) [PMID 21145461]; CUL3 (IntAct/BioGRID) [PMID 21145461]; CUL7 (BioGRID) [PMID 24711643]; DDRGK1 (BioGRID) [PMID 32807901]; DDX18 (BioGRID) [PMID 24981860, 33961781]; DDX21 (BioGRID) [PMID 33961781]; DDX27 (BioGRID) [PMID 33961781]; DDX31 (BioGRID) [PMID 33961781]; DDX56 (BioGRID) [PMID 24981860]; DGCR8 (BioGRID) [PMID 33961781]; DHX29 (BioGRID) [PMID 33961781]; DNAJB6 (BioGRID) [PMID 33957083]; DNAJC9 (BioGRID) [PMID 33957083]; DOT1L (BioGRID) [PMID 35850772]; EGR2 (IntAct/BioGRID) [PMID 21988832]; ERGIC2 (BioGRID) [PMID 34079125]; ESR1 (IntAct/BioGRID) [PMID 31527615]; ESR2 (BioGRID) [PMID 29509190]; FGF1 (BioGRID) [PMID 33961781]; FGFBP1 (BioGRID) [PMID 33961781]; FLT3 (IntAct/BioGRID) [PMID 35384245]; FSIP2 (IntAct/BioGRID) [PMID 30021884]; FTL (BioGRID) [PMID 33961781]; G3BP2 (IntAct) [PMID 34901782].
RPL7L1 interacts with GABARAP (IntAct) [PMID 20562859]; GBF1 (BioGRID) [PMID 31519766]; GPATCH4 (IntAct/BioGRID) [PMID 28514442]; GTF2I (IntAct/BioGRID) [PMID 30021884]; GTPBP10 (BioGRID) [PMID 33961781]; GTPBP4 (BioGRID) [PMID 24981860]; H1-1 (BioGRID) [PMID 33961781]; H1-4 (BioGRID) [PMID 33961781]; H2BC5 (BioGRID) [PMID 24981860]; H4C1 (BioGRID) [PMID 30804502]; H4C11 (BioGRID) [PMID 30804502]; H4C12 (BioGRID) [PMID 30804502]; H4C13 (BioGRID) [PMID 30804502]; H4C14 (BioGRID) [PMID 30804502]; H4C15 (BioGRID) [PMID 30804502]; H4C16 (BioGRID) [PMID 30804502]; H4C2 (BioGRID) [PMID 30804502]; H4C3 (BioGRID) [PMID 30804502]; H4C4 (BioGRID) [PMID 30804502]; H4C5 (BioGRID) [PMID 30804502]; H4C6 (BioGRID) [PMID 30804502]; H4C8 (BioGRID) [PMID 30804502]; H4C9 (BioGRID) [PMID 30804502]; HADHB (BioGRID) [PMID 24981860]; ILF3 (BioGRID) [PMID 33961781].
RPL7L1 interacts with JUN (IntAct) [PMID 25609649]; KIF14 (BioGRID) [PMID 31586073]; KIF20A (BioGRID) [PMID 31586073]; KLF12 (IntAct/BioGRID) [PMID 35140242]; KRR1 (BioGRID) [PMID 24981860, 33961781]; LHX2 (IntAct/BioGRID) [PMID 35140242]; LIN28A (BioGRID) [PMID 33961781]; LMBR1L (BioGRID) [PMID 31073040]; LYAR (BioGRID) [PMID 33961781]; MACROH2A2 (IntAct/BioGRID) [PMID 28514442, 33961781]; MAD2L2 (BioGRID) [PMID 30154076]; MAFB (BioGRID) [PMID 31822558]; MAGEA4 (IntAct/BioGRID) [PMID 26186194, 28514442, 33961781]; MAGEB10 (IntAct/BioGRID) [PMID 28514442]; MAGEB2 (BioGRID) [PMID 33961781]; MAST1 (IntAct/BioGRID) [PMID 32707033]; MEN1 (BioGRID) [PMID 35850772]; MRPS10 (BioGRID) [PMID 24981860]; MRPS7 (BioGRID) [PMID 24981860]; MYBBP1A (BioGRID) [PMID 33961781]; MYC (BioGRID) [PMID 29467282, 30415952, 35013218, 36424410]; MYCN (BioGRID) [PMID 35013218]; NEIL1 (BioGRID) [PMID 33961781]; NIFK (IntAct/BioGRID) [PMID 26186194, 28514442, 33961781]; NOC2L (BioGRID) [PMID 33961781].
RPL7L1 interacts with NOC3L (BioGRID) [PMID 33961781]; NOP16 (BioGRID) [PMID 24981860]; NOP53 (BioGRID) [PMID 33961781]; NPM1 (IntAct/BioGRID) [PMID 26186194, 28514442, 33961781, 35271311]; NPM3 (BioGRID) [PMID 33961781, 35271311]; NR2C2 (BioGRID) [PMID 30463901]; OASL (IntAct/BioGRID) [PMID 30833792]; OBSL1 (BioGRID) [PMID 24711643]; PARP1 (BioGRID) [PMID 35013556, 35271311]; PES1 (IntAct/BioGRID) [PMID 25825154, 28514442, 33961781, 35271311]; PIPSL (BioGRID) [PMID 33961781]; PLEKHA4 (BioGRID) [PMID 31091453]; POP1 (BioGRID) [PMID 24981860]; PRC1 (BioGRID) [PMID 31586073]; PRKRA (BioGRID) [PMID 33961781]; PRR11 (IntAct/BioGRID) [PMID 26186194, 28514442]; PTK2 (IntAct/BioGRID) [PMID 32707033]; PTPN6 (BioGRID) [PMID 27432908]; PUM3 (IntAct/BioGRID) [PMID 28514442, 33961781]; PYHIN1 (BioGRID) [PMID 28077445]; RARA (BioGRID) [PMID 26186194, 28514442, 33961781, 35271311]; RBM28 (BioGRID) [PMID 33961781]; RBM34 (IntAct/BioGRID) [PMID 28514442]; RBM4B (BioGRID) [PMID 33961781]; REPIN1 (BioGRID) [PMID 24981860].
RPL7L1 interacts with REXO4 (BioGRID) [PMID 24981860, 33961781]; RGS3 (IntAct/BioGRID) [PMID 30021884]; RIGI (BioGRID) [PMID 32513696]; RIOK1 (BioGRID) [PMID 21081503]; RNF151 (BioGRID) [PMID 33961781]; RNF2 (BioGRID) [PMID 24457600]; RPL10 (BioGRID) [PMID 33961781]; RPL11 (BioGRID) [PMID 33961781]; RPL13 (BioGRID) [PMID 33961781]; RPL13A (BioGRID) [PMID 24981860, 33961781]; RPL14 (BioGRID) [PMID 33961781]; RPL15 (BioGRID) [PMID 33961781]; RPL17 (BioGRID) [PMID 33961781]; RPL19 (BioGRID) [PMID 33961781]; RPL23A (BioGRID) [PMID 24981860]; RPL26L1 (BioGRID) [PMID 33961781]; RPL28 (BioGRID) [PMID 33961781]; RPL29 (BioGRID) [PMID 33961781]; RPL3 (BioGRID) [PMID 33961781]; RPL30 (IntAct/BioGRID) [PMID 28514442, 33961781]; RPL31 (BioGRID) [PMID 33961781]; RPL35 (BioGRID) [PMID 24981860, 33961781]; RPL36 (BioGRID) [PMID 33961781]; RPL37A (IntAct/BioGRID) [PMID 28514442, 33961781]; RPL4 (BioGRID) [PMID 33961781].
RPL7L1 interacts with RPL7A (IntAct/BioGRID) [PMID 30021884, 33961781]; RPL8 (BioGRID) [PMID 33961781]; RPLP0 (BioGRID) [PMID 33961781]; RPS10 (BioGRID) [PMID 33961781]; RPS13 (BioGRID) [PMID 33961781]; RPS14 (BioGRID) [PMID 33961781]; RPS2 (BioGRID) [PMID 33961781]; RPS3A (BioGRID) [PMID 33961781]; RPS6 (IntAct/BioGRID) [PMID 29568061, 33961781]; RPS6KA2 (IntAct/BioGRID) [PMID 32707033]; RPS8 (BioGRID) [PMID 33961781]; RPS9 (BioGRID) [PMID 33961781]; RPSA (BioGRID) [PMID 33961781]; RRP1B (IntAct/BioGRID) [PMID 20926688, 24981860]; RSL1D1 (BioGRID) [PMID 33961781]; RSL24D1 (BioGRID) [PMID 33961781]; SART3 (IntAct/BioGRID) [PMID 28514442]; SERBP1 (BioGRID) [PMID 28695742]; SET (IntAct/BioGRID) [PMID 24981860]; SNRNP70 (BioGRID) [PMID 29802200]; SOX2 (IntAct/BioGRID) [PMID 34732716, 35140242]; SRPK3 (IntAct/BioGRID) [PMID 32707033]; SRSF1 (BioGRID) [PMID 33961781]; SRSF5 (BioGRID) [PMID 33961781]; SRSF6 (BioGRID) [PMID 33961781].
RPL7L1 interacts with STAU1 (BioGRID) [PMID 29395067]; SURF6 (BioGRID) [PMID 33961781]; TBCK (IntAct/BioGRID) [PMID 32707033]; TFAM (BioGRID) [PMID 24981860]; TIPARP (BioGRID) [PMID 35439318]; TMPRSS4 (BioGRID) [PMID 34709727]; TRIM25 (BioGRID) [PMID 29117863]; TRIM67 (BioGRID) [PMID 36215168]; TUT7 (BioGRID) [PMID 33961781]; UBC (BioGRID) [PMID 23314748]; UFL1 (BioGRID) [PMID 32807901]; VCP (BioGRID) [PMID 29540532]; WDR12 (BioGRID) [PMID 35271311]; WDR5 (BioGRID) [PMID 33022573]; WDR55 (IntAct/BioGRID) [PMID 28514442, 33961781]; YBX1 (BioGRID) [PMID 33961781]; YTHDC2 (BioGRID) [PMID 33961781]; ZBTB2 (BioGRID) [PMID 33301849]; ZBTB24 (BioGRID) [PMID 33961781]; ZBTB47 (BioGRID) [PMID 33961781]; ZC3H10 (BioGRID) [PMID 33961781]; ZC3H18 (BioGRID) [PMID 29298432]; ZC3H3 (BioGRID) [PMID 33961781]; ZNF320 (BioGRID) [PMID 33961781]; ZNF346 (BioGRID) [PMID 33961781].
RPL7L1 interacts with ZNF48 (BioGRID) [PMID 33961781]; ZNF574 (BioGRID) [PMID 33961781]; ZNF724 (BioGRID) [PMID 33961781]; ZRANB1 (BioGRID) [PMID 35944360].